# galactosemia

Organism: Homo sapiens
Source: Alliance of Genome Resources disease annotations
Evidence codes: IEA electronic annotation

A carbohydrate metabolic disorder that involves a defect in galactose metabolism resulting in toxic levels of galactose 1-phosphate in various tissues.

Associated genes (5):
- CRYAA (crystallin alpha A): marker via orthology, IEA based on Cryaa (Rno)
- AKR1B1 (aldo-keto reductase family 1 member B): marker via orthology, IEA based on Akr1b1 (Rno)
- DDIT3 (DNA damage inducible transcript 3): marker via orthology, IEA based on Ddit3 (Rno)
- GALT (galactose-1-phosphate uridylyltransferase): implicated via orthology, IEA based on GAL7 (Sce), Galt (Dme), Galt (Mmu), galt (Dre)
- GALE (UDP-galactose-4-epimerase): implicated via orthology, IEA based on GAL10 (Sce), Gale (Dme), gale-1 (Cel)

Further genes annotated to more specific terms (2):
GALK1, GALM

Identifier: DOID:9870
Synonyms: DEFICIENCY OF UDPGLUCOSE-HEXOSE-1-PHOSPHATE URIDYLYLTRANSFERASE; galactosaemia; galactose intolerance; galactosemias; UDPGlucose Hexose 1 Phosphate Uridylyltransferase Deficiency; UTP Hexose 1 Phosphate Uridylyltransferase Deficiency
Parent terms: is a carbohydrate metabolic disorder; is a Metabolic Brain Diseases, Inborn
Child terms with annotated genes: galactosemia 4 (1); galactose epimerase deficiency (1); classic galactosemia (1); galactokinase deficiency (1)
